cellular hyperosmotic salinity response
Pseudomonas aeruginosa PAO1, Gene Ontology annotations

Any process that results in a change in state or activity of a cell (in terms of movement, secretion, enzyme production, gene expression, etc.) as a result of detection of, or exposure to, an increase in the concentration of salt (particularly but not exclusively sodium and chloride ions) in the environment.

Identifier: GO:0071475
Synonyms: cellular response to hyperosmotic salt stress
Parent terms: is a hyperosmotic salinity response; is a cellular response to salt stress; is a cellular hyperosmotic response
Aspect: biological process
Evidence codes: IDA direct assay; ISS sequence or structural similarity

Genes annotated directly (6):
- PA3888 (ABC transporter permease): involved in, ISS PMID:17660277
- PA3890 (ABC transporter permease): involved in, ISS PMID:17660277
- PA3889 (ABC transporter): involved in, ISS PMID:17660277
- PA5291 (choline transporter): involved in, IDA PMID:18156257
- PA3933 (choline transporter): involved in, IDA PMID:21478341
- PA3891 (ABC transporter ATP-binding protein): involved in, IDA PMID:17660277
